Pou2f3 (POU domain, class 2, transcription factor 3)
Mus musculus, ChIP-Atlas target genes

Method: ChIP-seq peaks within 1 kb of the transcription start site, averaged over public experiments; at most 1,000 genes are listed

Genes ranked by mean peak score (420):
Sspn, Asmt, Atf7ip, Oasl1, Eapp, Card10, Eps8, Crlf2, Egln2, Poldip3, Cables2, Ccdc107, Zfp607b, Mpp7, Zfp428, Pou2af2, Qtgal, Avil, Pax6, Irag2, Incenp, Atp5mc1, Mcm3, Dynlt1b, Gins4,
Tspan14, Hjurp, A730008H23Rik, Glt28d2, Wfs1, Nudcd2, Hmmr, Spns1, Krt222, Sap30l, Mea1, Klhdc3, Senp2, Ppfia3, Pim1, Herc2, Cdkn3, Nolc1, Cdc25c, Tprg1l, Rpusd1, Jpt1, Chtf18, Kdm4b, Ggct,
Lin52, Ift172, Sack1d, Aldh6a1, Fam117b, Paf1, Med29, Glce, Stt3a, Tle1, Ndufs8, Prmt5, Oga, Fyco1, Ube2f, Tbl2, Plag1, Orai1, Hspa14, Cdnf, Akap8l, Spsb3, Psen2, Nubp2, Ppard,
Pcyox1l, Ddx41, Tigd2, Zfp956, Pld3, Mesd, 2310022A10Rik, Tasor2, Rpgrip1l, Plppr2, Gins2, Fto, Cbx8, Slc37a4, Lysmd3, Armc1, Scai, Narf, Ttc27, Traf7, Psmc4, Myo9b, Inpp5a, Haus8, Kifc1,
Ube2t, Kdm2b, Gas2, Fancf, Evi5l, Dguok, Actr1b, Zfp277, Tspan13, Rnf138, Nup107, Dock4, Mettl17, Mafa, Il6st, Tmx2, Stard9, Mvk, Mmab, Med19, Grpel1, Dip2a, Rcan1, Saxo6, Hagh,
Fahd1, Dgat1, Angel1, Aen, Znrf3, Pja2, Pabpn1, Lsr, Fam187b, Usp22, Tln1, Rps24, Lss, Creb3, Cherp, Hip1r, Atp7b, Alg11, Tspan17, Tepsin, Ndufaf8, Faap24, Cic, Abl1, Tm2d2,
Dnpep, Asf1b, Adam9, Ripk2, Esrra, Kat6b, Mims2, Camta1, Selenof, Otor, Kctd9, Ints6, Hs2st1, Etv5, Cdca2, Zfand2a, Wdr89, Rfwd3, Pwwp2a, Map4, Zcchc14, Trim45, Plekhg1, Npc2, Mta2,
Isca2, Hint3, Gatad2b, Camsap1, Atg2a, Usp36, Otud6b, Mon1b, Ifngr1, Abtb1, Ska2, Prr11, Nt5c3, Npm1, Mmd, Zfp41, Tpst2, Tctn3, Tcerg1, Tbccd1, Srgap2, Ogfod1, Nudt21, Fam72a, Entpd1,
Dnajb11, Cog2, Capn10, Zbed4, Srd5a1, Rfxank, Pip4p1, Nsun2, Ndufb5, Mrpl47, Mef2bl, Eif3f, Crebl2, Copz1, Borcs8, Adam20, Rbm25, Mrps14, Miip, Hmg20b, Fv1, Rps6ka5, Prkaca, Pigm, Ehd1,
Rps6ka2, Eps15l1, Cyth2, Zfp691, Zfp446, Raver1, Nup214, Cgrrf1, Aktip, Rab40c, Ppp2r1a, Hebp1, Cep20, Stip1, Rrp9, Rragc, Parp3, Opa3, Lman2, Fhip1b, Egf, Xab2, Tada2b, Pttg1ip, Pet100,
Nphp3, Lgr4, Gpx4, Gm13290, Gm13289, Gm13285, Cdca4, Cfap184, Bmal1, Zfp869, Zfp658, Wipi1, Tiprl, Sel1l, Nop14, Mphosph8, Khsrp, Ing1, Hip1, Grk4, Garem1, Eif2ak3, Diaph3, Serac1, Papss1,
Osbp, Gtf2h5, Ankrd54, Zfp513, Wdr19, Wbp1, Umad1, Rpa3, Ppm1k, Cyp46a1, Bsg, Bsdc1, Vkorc1l1, Serf2, Mtmr12, Mis12, Map2k7, Ercc6l2, Derl2, Zfp142, Zbtb10, Vezt, Trappc6a, Tox4, Slc25a32,
Rab2b, Pkd1, Fgd6, Dhx40, Dcaf13, Bloc1s3, Bcs1l, Zcchc17, Vamp1, Tnrc6b, Snrnp40, Fam219a, Dnai1, Calm3, Zcwpw1, Ubald1, Slc25a19, Mepce, Laptm4a, Kbtbd8, Itsn1, Hgs, Cryzl1, Cox8a, Calr,
Arl16, Zcwpw2, Utp14b, Rbm15, Ippk, Dnajb5, Desi2, Cfap20, Azi2, Acsl3, Usp20, Usp1, Tmem41b, Tmem126b, Sugct, Snd1, Rpl13a, Pcna, Mplkip, Ints10, Edrf1, BC005624, Zfp263, Ubp1, Tgfbr1,
Rasgrf2, Prc1, Lrch4, Hsd17b12, Rpp38, Prrc2a, Lamtor4, Arf2, Spty2d1, Qdpr, Napa, Mre11a, Ankrd49, Akr1c13, Pim2, Fryl, Engase, Derl3, Adpgk, Zmym5, Pradc1, Glrx5, Gbf1, Fam161a, E2f3,
Cdca8, Cct7, Airim, Tomm40, Paip2b, Mtmr14, Garin5a, Etfrf1, Emc10, Dhodh, Clec4a1, Dnai7, Zfp964, Ube2s, Tmem218, Pts, Zmynd19, Ttf2, Sp1, Setdb2, Rfx2, Nucleolin, Gm45935, Eif2b2, Cab39l,
Asap1, Sarnp, Ormdl2, Ilf2, Hey2, Strada, Grhl1, Eaf2, Miga2, Gatb, Zfp574, Ifrd1, Psmb3, Med21, Cpeb4, Ikbip, Diaph1, Ccna2, Apaf1, Dcaf11
